Gene list: Apicoplast
Species: Homo sapiens
Database: Enrichr library Jensen COMPARTMENTS
Set type: proteins located in a subcellular compartment
Resource: http://compartments.jensenlab.org/

Genes (108):
18S, AARS1, ABCB4, AKR1C2, AKR7A3, ALAD, ATG3, CARS1, CARS2, CDKN3, CFH, CLPB, CLPP, CLPS, CRPPA, DBI, DECR1, DERL1, DHPS, EARS2, EEF1A1, EGFLAM, ELOVL6, FDXR, FECH,
FMN2, FRRS1L, GABARAPL1, GABARAPL2, GARS1, GATB, GCAT, GFM1, GGPS1, GLRX, GLUD1, GLUD2, GRPEL1, HMBS, HOMER1, HSPA1A, HSPA4, IARS1, IARS2, KDELR1, KLHL27, LIPJ, LIPK, LYRM4, MAGEA6,
MDH1, MORN1, MT-CO1, MT-CYB, MT-TM, MT-TR, MT-TT, MYBPH, MYOF, NFU1, OMA1, OSGEP, OXSM, PC, PDHX, PFKM, PI3, PIKFYVE, PKLR, PLA2G15, PLEK, POLA1, PPP1R3B, PPP1R3C, PRDX5,
QRSL1, QTRT1, RPL14, RPL22, RPL4, RPS10, RPS9, SAMM50, SELENOS, SELENOT, SHMT1, SHMT2, SLC20A1, SPAG1, SPEN, STX6, TARS1, TARS2, TBX22, TEX28P1, TEX28P2, TP53INP1, TP53RK, TPI1, TPRKB,
TSFM, TWNK, TXNRD3, TYMS, UPRT, UROS, VAC14, YME1L1
